Phenotype: abnormal head size
Species: Mus musculus
Database: Mouse Genome Informatics, Mammalian Phenotype annotations of single-gene genotypes
Description: anomaly in the average size of the portion of the body containing the brain and organs of sight, hearing, taste, and smell
Identifier: MP:0011496
Parent terms: is a abnormal head morphology
Child terms with annotated genes: microcephaly (104); megacephaly (25)

Genes whose perturbation gives this phenotype (23):
- Spred1 (sprouty protein with EVH-1 domain 1, related sequence): Spred1<em1(IMPC)Ccpcz>/Spred1<em1(IMPC)Ccpcz>
- Itch (itchy, E3 ubiquitin protein ligase): Itch<tm1b(EUCOMM)Hmgu>/Itch<tm1b(EUCOMM)Hmgu>
- Cdh11 (cadherin 11): Cdh11<em1(IMPC)Mbp>/Cdh11<em1(IMPC)Mbp>
- Ankrd44 (ankyrin repeat domain 44): Ankrd44<em1(IMPC)J>/Ankrd44<em1(IMPC)J>
- Slc25a1 (solute carrier family 25 (mitochondrial carrier, citrate transporter), member 1): Slc25a1<tm1b(EUCOMM)Wtsi>/Slc25a1<tm1b(EUCOMM)Wtsi>
- Mettl23 (methyltransferase like 23): Mettl23<em1(IMPC)Hmgu>/Mettl23<em1(IMPC)Hmgu>
- Ctnnb1 (catenin beta 1): Ctnnb1<Bfc>/Ctnnb1<Bfc> PMID:21228006
- Ubn2 (ubinuclein 2): Ubn2<em1(IMPC)Tcp>/Ubn2<em1(IMPC)Tcp>
- Atp13a1 (ATPase type 13A1): Atp13a1<em1(IMPC)Tcp>/Atp13a1<em1(IMPC)Tcp>; Atp13a1<em1(IMPC)Tcp>/Atp13a1<+>
- Cnnm2 (cyclin M2): Cnnm2<tm1.1(KOMP)Vlcg>/Cnnm2<tm1.1(KOMP)Vlcg>
- Fgfr3 (fibroblast growth factor receptor 3): Fgfr3<tm1Llm>/Fgfr3<+> PMID:23200862
- Phgdh (3-phosphoglycerate dehydrogenase): Phgdh<tm1b(KOMP)Wtsi>/Phgdh<tm1b(KOMP)Wtsi>
- Amt (aminomethyltransferase): Amt<em1(IMPC)Tcp>/Amt<em1(IMPC)Tcp>
- Zfp414 (zinc finger protein 414): Zfp414<em1(IMPC)Bay>/Zfp414<em1(IMPC)Bay>
- Tmem209 (transmembrane protein 209): Tmem209<em1(IMPC)Tcp>/Tmem209<em1(IMPC)Tcp>
- Niban1 (niban apoptosis regulator 1): Niban1<em1(IMPC)Ccpcz>/Niban1<em1(IMPC)Ccpcz>
- Slmap (sarcolemma associated protein): Slmap<em1(IMPC)J>/Slmap<em1(IMPC)J>
- Pgap3 (post-GPI attachment to proteins 3): Pgap3<tm1.1Ymra>/Pgap3<tm1.1Ymra> PMID:22227195
- Atr (ataxia telangiectasia and Rad3 related): Atr<tm1Ofc>/Atr<tm1Ofc> PMID:19620979
- Cyb561 (cytochrome b-561): Cyb561<tm1b(EUCOMM)Wtsi>/Cyb561<tm1b(EUCOMM)Wtsi>
- Nxn (nucleoredoxin): Nxn<tm1b(EUCOMM)Wtsi>/Nxn<tm1b(EUCOMM)Wtsi>; Nxn<em1(IMPC)Bay>/Nxn<em1(IMPC)Bay>
- Smoc1 (SPARC related modular calcium binding 1): Smoc1<tm1b(EUCOMM)Wtsi>/Smoc1<tm1b(EUCOMM)Wtsi>
- Npr2 (natriuretic peptide receptor 2): Npr2<em1(IMPC)H>/Npr2<em1(IMPC)H>

Further genes annotated to more specific terms (124):
Acvrl1, Adgra2, Apaf1, Arhgef2, Aspa, Aspm, b2b1709Clo, b2b508Clo, Bcor, Bnc2, Brwd3, Cask, Cdk5rap2, Cep135, Cep55, Cep63, Chd8, Chmp1a, Chrd, Clp1, Col2a1, crf14, crf18, crf22, Csk,
Dctn5, Dkk1, Dnaaf5, Dnmt3b, Donson, Drc2, Dyrk1a, Elp2, Eng, Evc2, Eya1, Foxh1, Foxn3, Frs2, Gli2, Hes1, Hesx1, Hsd17b2, Huwe1, Hydin, Itgav, Kcnq2, Kif14, Kif20b, Klf2,
Kptn, Lama5, Lias, Lmnb1, Magee2, Map3k3, Map3k7, Marcks, Mcph1, Med1, Mesp1, Mirc1, Mthfd1l, Nano, Ncaph2, Nell1, Nf1, Nfix, Nipbl, Ogt, Otulin, Otx2, Pah, Pcnt, Pds5b,
Pex2, Pgap1, Pnkp, Ppil1, Pqbp1, Prickle1, Prrx1, Pten, Ptprj, Ranbp1, Rps6ka6, Rsph9, Ryk, Satb2, Sfn, Shh, Slc1a4, Slc25a19, Slc6a4, Smad2, Smarca1, Smarca4, Socs7, Son, Spag6l,
Sptan1, Ssbp3, Sufu, Svbp, Taok1, Tcf4, Tcof1, Tgif1, Tmco1, Tmem161b, Tmem67, Trappc9, Trim71, Ttc21b, Ttn, Tubg1, Tubgcp4, Vcp, Wdr11, Wdr62, Xpnpep1, Zfp503, Zic2, Zic5
